D-lactate dehydrogenase (cytochrome) activity
Mus musculus, Gene Ontology annotations

Catalysis of the reaction: (R)-lactate + 2 [Fe(III)cytochrome c] = 2 [Fe(II)cytochrome c] + 2 H+ + pyruvate.

Identifier: GO:0004458
Synonyms: (R)-lactate:ferricytochrome-c 2-oxidoreductase activity
Parent terms: is a oxidoreductase activity, acting on the CH-OH group of donors, cytochrome as acceptor; is a D-lactate dehydrogenase activity
Aspect: molecular function
Evidence codes: IBA biological aspect of ancestor

Genes annotated directly (1):
- Ldhd (lactate dehydrogenase D): enables, IBA
